Organism: Mus musculus
Source: MSigDB 2026.2.Mm, Mammalian Phenotype Ontology

Members (36):
Aldh1a3, Alx1, Alx3, Arl6, Atp2c1, Bmp4, Cfl1, Dync2li1, Fbxl19, Fgfr1, Fn1, Fuz, Glmn, Has2, Hectd1, Hif1a, Hira, Hyal2, Kat2a, Kdm2b, Mapk7, Med12, Mixl1, Ovol2, Pibf1,
Pmm2, Prdm1, Ptk2, Rspo2, Rtel1, Ski, Sox10, Stk11, Ttn, Vax1, Vcl

Gene set: MP_ABNORMAL_HEAD_MESENCHYME_MORPHOLOGY
any structural anomaly of the primordial embryonic connective tissue of the developing head, consisting of mesenchymal cells supported in interlaminar jelly, that derive mostly from the mesoderm and contribute to head connective tissue, bone and musculature in conjunction with cranial neural crest cells
Exact source: MP:0011260
